Gene set: ranbp1
Organism: Homo sapiens
Source: Harmonizome dataset GeneRIF Biological Term Annotations
Set type: biological term
Association: gene-biological term associations from literature-supported statements describing functions of genes
Measurement: association by literature curation
RAN binding protein 1. This gene encodes a protein that forms a complex with Ras-related nuclear protein (Ran) and metabolizes guanoside triphosphate (GTP). This complex participates in the regulation of the cell cycle by controlling transport of proteins and nucleic acids into the nucleus. There are multiple pseudogenes for this gene on chromosomes 9, 12, 17, and X. Alternative splicing results in multiple transcript variants. [provided by RefSeq, Jul 2013] (NCBI Entrez Gene Database, 5902)

Genes (8):
CASP3, PLK1, RAN, RANBP1, RANBP3, RANGAP1, SGK1, XPO1
